# regulation of response to calcium ion

Organism: Homo sapiens
Source: Gene Ontology annotations
Aspect: biological process
Evidence codes: ISS sequence or structural similarity

Any process that modulates the frequency, rate or extent of response to calcium ion.

Genes annotated directly (1):
- APP (amyloid beta precursor protein): involved in, ISS (occurs in hippocampal formation)

Identifier: GO:1905945
Synonyms: regulation of response to Ca2+ ion
Parent terms: is a regulation of response to stimulus
Regulates: regulates response to calcium ion
